Organism: Saccharomyces cerevisiae S288C
Source: Gene Ontology annotations
Aspect: biological process
Evidence codes: IEA electronic annotation; IMP mutant phenotype

Genes annotated directly (1):
- GAL2 (galactose permease GAL2): involved in, IMP PMID:3082856

Genes annotated directly: involved in, IEA (5):
HXT1, HXT11, HXT9, HXT10, HXT14

GO term: galactose transmembrane transport
The process in which galactose is transported across a lipid bilayer, from one side of a membrane to the other. D-galactose is widely distributed in combined form in plants, animals and microorganisms as a constituent of oligo- and polysaccharides; it also occurs in galactolipids and as its glucoside in lactose and melibiose.
Identifier: GO:0015757
Parent terms: is a hexose transmembrane transport
